Organism: Homo sapiens
Source: Enrichr library ARCHS4 TFs Coexp
Set type: genes whose expression correlates most with the named gene across public RNA-seq samples
Resource: http://amp.pharm.mssm.edu/archs4

Genes (299):
AASS, ABHD12B, ABRACL, ACAT2, ACVR2B, ADAMTS19, ADH5, ADSL, AIF1L, AK4, AKIRIN1, ALDH7A1, ANKRD18CP, ANOS1, ANP32E, AP1M2, APELA, APEX1, ARID3B, ATIC, B3GNT7, BAG4, BCAT1, BEND3, BNIP3P17,
BUB1B, C11orf58, C13orf42, CBS, CCNB1, CCNC, CD24, CDC123, CDC25A, CDC6, CDCA7L, CDK7, CEBPZ, CECR2, CENPU, CHEK1, CHEK2, CHST4, CKS1B, CLDN6, CLN8, CNMD, CRIPTO, CRIPTO3, CSE1L,
CXADR, CYB5R2, CYP2S1, DCAF13, DCP2, DCPH1, DEPDC1B, DGKK, DHX33, DLGAP5, DNAJA2, DNMT3A, DNMT3B, DNMT3L, DPPA2, DPPA4, DPY30, EEF1E1, EIF1AX, EIF4E, ELOVL6, EPHA1, EPHX3, ERCC6L, ERVMER34-1,
ESRP1, EXOSC7, EXOSC8, F11R, FAM124A, FGFR1, FLVCR1, FOXD3, FOXH1, FOXI3, FRAS1, FZD7, G3BP1, GABRB3, GCNT2, GFPT2, GGCT, GINS1, GJA1, GJC1, GLB1L3, GLDC, GMNN, GPC4, GPR176,
GULP1, H2AZ1, HAUS1, HDAC2, HELLS, HHLA1, HLA-DPB2, HMGB3, HNRNPA1, HNRNPA2B1, HSP90AB1, HSPD1, HSPE1, HSPE1P16, HTR7, HYCC1, IDH1, IGF2BP1, IGF2BP3, ILF2, IPO5, JADE1, JARID2, KIF20B, KLHDC7A,
KLRG2, KNOP1, KRTCAP3, LARGE2, LARP7, LARS1, LDHB, LIN28A, LOC102724560, LRAT, LRRK1, LRRN1, LSM12, MAD2L1, MAD2L2, MAK16, MFAP2, MGST1, MIS18A, MRPL3, MRPL39, MRPL42, MRPS9, MRS2, MSH2,
MSH6, MTA3, MTHFD2, MYH10, NAA15, NAE1, NANOG, NANOGP8, NASP, NFE2L3, NIFK, NIP7, NKX1-2, NLGN4X, NLN, NLRP2, NOP58, NPM1, NR6A1, NUDT15, NUP54, ORC1, PAICS, PAK1IP1, PARPBP,
PAWR, PDHB, PHC1, PHC1P1, PHGDH, PIMREG, PMAIP1, PODXL, POLR3G, POU2F1, POU5F1, PPAT, PPM1B, PRDM14, PRDX1, PRDX3, PRPF40A, PSAT1, PSIP1, PSMA2, PSMA3, PSMA4, PSMB5, PSMB6, PSMD11,
PSMD14, PTMA, PUM3, PUS7, QSER1, RAN, RASL11B, RBPMS2, RCC2, ROR1, RP11-240B13.2, RP11-255H23.2, RP11-277E18.2, RPL39L, RPP30, RRAS2, RRP15, RTRAF, SALL2, SALL4, SCGB3A2, SEMA6A, SEPHS1, SET, SFRP1,
SFRP2, SINHCAF, SKA3, SKIL, SLC16A1, SLC39A10, SLC7A3, SLC7A8, SLIRP, SMARCC1, SMPDL3B, SNRPA1, SNRPD1, SNRPF, SNRPN, SRSF10, SRSF3, SRSF7, SSB, SSBP1, STK26, SUMO1, SUMO2, SUPT16H, SYT6,
TARS1, TCF7L1, TDRP, TEAD2, TENT5B, TERF1, TET1, TGIF1, TGIF2, THRAP3, TIMCC, TMEM97, TMX1, TPTEP1, TRIM71, TRIML2, TSR1, TUNAR, UBE2N, UGP2, UGT3A2, UNG, USP28, USP44, VASH2,
VRTN, VSIG10, WDHD1, WDR12, WWC2, XRCC5, ZIC2, ZIC3, ZIC5, ZNF121, ZNF281, ZNF532, ZNF587B, ZNF589, ZNF649, ZNF714, ZNF732, ZNF738, ZNF814, ZNF826P, ZNF850, ZNF93, ZSCAN10, ZWILCH

Set: ZFP42 human tf ARCHS4 coexpression
